Organism: Sus scrofa
Source: Gene Ontology annotations
Aspect: biological process
Evidence codes: IEA electronic annotation

Genes annotated directly (1):
- COL5A1 (collagen type V alpha 1 chain): involved in, IEA

Further genes annotated to more specific terms (1):
MESP1

GO term: negative regulation of endodermal cell differentiation
Any process that stops, prevents or reduces the frequency, rate or extent of endodermal cell differentiation.
Identifier: GO:1903225
Synonyms: down regulation of endoderm cell differentiation; down regulation of endodermal cell differentiation; down-regulation of endoderm cell differentiation; down-regulation of endodermal cell differentiation; downregulation of endoderm cell differentiation; downregulation of endodermal cell differentiation
Parent terms: is a negative regulation of cell differentiation; is a regulation of endodermal cell differentiation
Regulates: negatively regulates endodermal cell differentiation
Child terms with annotated genes: negative regulation of endodermal cell fate specification (1)
